Organism: Mus musculus
Source: Alliance of Genome Resources curated wild-type expression
Aspect: anatomical structure

Genes expressed here (7):
- Hoxa5 (homeobox A5): (TS20, RNA in situ) PMID:9603431; (TS20, RNA in situ) PMID:1976088
- Hoxb6 (homeobox B6): (TS19, RNA in situ) PMID:8104549
- Hoxc10 (homeobox C10): (TS20, RNA in situ) PMID:9242489
- Hoxc5 (homeobox C5): (TS20, RNA in situ) PMID:1976088
- Hoxc9 (homeobox C9): (TS20, RNA in situ) PMID:9242489
- Hoxd8 (homeobox D8): (TS20, RNA in situ) PMID:1982431
- Pax1 (paired box 1): (TS20, RNA in situ) PMID:8625838

Structure: S3 vertebral pre-cartilage condensation
Identifier: EMAPA:19364
Parent terms: part of sacral vertebral pre-cartilage condensation
